DG(20:2(11Z,14Z)/22:5(7Z,10Z,13Z,16Z,19Z)/0:0)
Homo sapiens, Harmonizome dataset HMDB Metabolites of Enzymes

Link: http://www.hmdb.ca/metabolites/HMDB07439
Set type: metabolite
Association: protein-metabolite associations by manual literature curation
Measurement: association by literature curation

Genes (120):
AGK, AKAP13, ARAF, ARHGAP29, ARHGAP45, ARHGEF2, ARHGEF28, AWAT1, AWAT2, BRAF, CDC42BPA, CDC42BPB, CDC42BPG, CDIPT, CDS1, CDS2, CEL, CHN1, CHN2, CHPT1, CIT, DAGLA, DAGLB, DEF8, DGAT1,
DGAT2, DGAT2L6, DGKA, DGKB, DGKD, DGKE, DGKG, DGKH, DGKI, DGKK, DGKQ, DGKZ, GAL3ST1, GMIP, KSR1, KSR2, LIPC, LIPE, LIPF, LIPG, LPL, MOGAT1, MOGAT2, MOGAT3, MYO9A,
MYO9B, PCYT1A, PDZD8, PGS1, PITPNM1, PLCB1, PLCB2, PLCB3, PLCB4, PLCD1, PLCD3, PLCD4, PLCE1, PLCG1, PLCG2, PLCH1, PLCH2, PLCZ1, PLEKHM1, PLEKHM1P1, PLEKHM3, PLPP1, PLPP2, PLPP3, PNLIP,
PNLIPRP1, PNLIPRP2, PNLIPRP3, PNPLA2, PNPLA3, PNPLA4, PRKCA, PRKCB, PRKCD, PRKCE, PRKCG, PRKCH, PRKCI, PRKCQ, PRKCZ, PRKD1, PRKD2, PRKD3, RACGAP1, RAF1, RAPGEF2, RASGRP1, RASGRP2, RASGRP3, RASGRP4,
RASSF1, RASSF5, ROCK1, ROCK2, SGMS1, SGMS2, SNTG1, STAC, STAC2, STAC3, TNS2, TRPC3, TRPC6, TRPC7, UNC13A, UNC13B, UNC13C, VAV1, VAV2, VAV3
